Organism: Caenorhabditis elegans
Source: Gene Ontology annotations
Aspect: biological process
Evidence codes: IEA electronic annotation

Genes annotated directly (1):
- M02D8.3 (uncharacterized protein): involved in, IEA

GO term: proton export across plasma membrane
The directed movement of hydrogen ions (protons) from inside a cell, across the plasma membrane and into the extracellular region.
Identifier: GO:0120029
Synonyms: hydrogen ion export across plasma membrane
Parent terms: is a export across plasma membrane; is a proton transmembrane transport
